POU2F2 (part 3 of 4)
Homo sapiens, Harmonizome dataset ENCODE Transcription Factor Targets

POU class 2 homeobox 2. The protein encoded by this gene is a homeobox-containing transcription factor of the POU domain family. The encoded protein binds the octamer sequence 5'-ATTTGCAT-3', a common transcription factor binding site in immunoglobulin gene promoters. Several transcript variants encoding different isoforms have been found for this gene. [provided by RefSeq, Oct 2011] (NCBI Entrez Gene Database, 5452)

Link: http://www.ncbi.nlm.nih.gov/gene/5452
Set type: transcription factor
Association: target gene-transcription factor associations by binding of transcription factor near transcription start site of gene
Measurement: transcription factor DNA-binding by ChIP-seq

Genes, continued:
MOB1B, MOB2, MOB3A, MOB3C, MOB4, MOCS2, MOCS3, MOGS, MOK, MON1B, MON2, MORC2, MORC2-AS1, MORC3, MORF4L1, MORF4L2, MORN1, MORN2, MORN5, MOSPD1, MOSPD2, MOSPD3, MOV10, MPC1, MPC2,
MPDU1, MPEG1, MPG, MPHOSPH10, MPHOSPH6, MPHOSPH8, MPI, MPLKIP, MPND, MPPE1, MPST, MPV17, MPV17L2, MPZL3, MRE11, MREG, MRFAP1L1, MRGPRG, MRGPRG-AS1, MRI1, MRM1, MRM2, MRM3, MRNIP, MROH1,
MROH8, MRPL1, MRPL10, MRPL11, MRPL12, MRPL13, MRPL14, MRPL15, MRPL16, MRPL17, MRPL18, MRPL19, MRPL2, MRPL20, MRPL21, MRPL22, MRPL23, MRPL24, MRPL27, MRPL3, MRPL30, MRPL32, MRPL33, MRPL34, MRPL35,
MRPL36, MRPL37, MRPL38, MRPL39, MRPL4, MRPL40, MRPL41, MRPL42, MRPL43, MRPL44, MRPL45, MRPL45P2, MRPL46, MRPL47, MRPL48, MRPL49, MRPL50, MRPL51, MRPL52, MRPL53, MRPL54, MRPL55, MRPL57, MRPL58, MRPL9,
MRPS10, MRPS11, MRPS12, MRPS14, MRPS15, MRPS16, MRPS17, MRPS18C, MRPS2, MRPS21, MRPS22, MRPS23, MRPS24, MRPS25, MRPS26, MRPS27, MRPS28, MRPS30, MRPS31, MRPS33, MRPS34, MRPS35, MRPS5, MRPS6, MRPS7,
MRPS9, MRRF, MRS2P2, MRTFA, MRTO4, MS4A1, MS4A7, MSANTD2, MSANTD3, MSANTD4, MSC, MSH2, MSH3, MSH4, MSH6, MSL1, MSL2, MSL3, MSMO1, MSN, MSRA, MSRB1, MST1, MST1P2, MST1R,
MSTO1, MSTO2P, MSX1, MT1X, MT2A, MTA2, MTA3, MTAP, MTBP, MTCH1, MTCH2, MTCP1, MTDH, MTERF1, MTERF3, MTERF4, MTF1, MTF2, MTFMT, MTFP1, MTFR1, MTFR1L, MTFR2, MTG1, MTG2,
MTHFD1, MTHFD1L, MTHFD2, MTHFD2L, MTHFR, MTHFS, MTHFSD, MTIF2, MTIF3, MTMR1, MTMR10, MTMR12, MTMR14, MTMR2, MTMR3, MTMR4, MTMR6, MTMR9, MTO1, MTOR, MTPN, MTR, MTRES1, MTREX, MTRF1,
MTRF1L, MTRFR, MTRNR2L1, MTRNR2L10, MTRNR2L2, MTRNR2L3, MTRNR2L6, MTRNR2L8, MTRR, MTTP, MTX1, MTX2, MTX3, MUC1, MUL1, MUM1, MUS81, MUTYH, MVB12A, MVD, MVK, MVP, MX2, MXD1, MXD3,
MXD4, MXI1, MYB, MYBBP1A, MYBL1, MYBL2, MYBPC2, MYC, MYCBP, MYCBP2, MYCBPAP, MYD88, MYDGF, MYEF2, MYG1, MYH11, MYH7B, MYH9, MYL12A, MYL12B, MYL5, MYL6, MYL6B, MYLIP, MYLK,
MYLK-AS1, MYNN, MYO15B, MYO18A, MYO19, MYO1D, MYO1E, MYO1G, MYO9A, MYO9B, MYOM3, MYRF-AS1, MYSM1, MZB1, MZF1, MZT1, MZT2A, MZT2B, N4BP1, N4BP2, N4BP2L1, N4BP2L2, N4BP3, NAA15, NAA16,
NAA20, NAA25, NAA30, NAA35, NAA38, NAA50, NAA60, NAA80, NAB1, NAB2, NABP1, NABP2, NACA, NACC1, NADK, NADK2, NADSYN1, NAE1, NAF1, NAGA, NAGK, NAGLU, NAGPA, NAIF1, NAIP,
NAMPT, NANOS1, NANP, NANS, NAP1L1, NAP1L4, NAPA, NAPB, NAPEPLD, NAPG, NAPSB, NARF, NARS1, NARS2, NASP, NAT10, NAT14, NAT9, NAXD, NAXE, NBAS, NBEAL2, NBN, NBPF1, NBPF10,
NBPF11, NBPF15, NBPF3, NBPF7P, NBPF9, NBR1, NBR2, NCALD, NCAPD2, NCAPD3, NCAPG, NCAPG2, NCAPH, NCAPH2, NCBP1, NCBP2, NCBP3, NCDN, NCF1, NCF1B, NCF1C, NCF2, NCF4, NCK1, NCK2,
NCKAP1L, NCKAP5L, NCKIPSD, NCLN, NCOA2, NCOA3, NCOA4, NCOA5, NCOA6, NCOA7, NCOR1, NCOR2, NCR2, NCSTN, NDC1, NDC80, NDE1, NDEL1, NDFIP2, NDOR1, NDRG1, NDST2, NDUFA1, NDUFA10, NDUFA11,
NDUFA12, NDUFA13, NDUFA2, NDUFA3, NDUFA5, NDUFA6, NDUFA7, NDUFA8, NDUFA9, NDUFAB1, NDUFAF1, NDUFAF2, NDUFAF3, NDUFAF4, NDUFAF5, NDUFAF6, NDUFAF7, NDUFAF8, NDUFB1, NDUFB10, NDUFB11, NDUFB2, NDUFB3, NDUFB4, NDUFB5,
NDUFB6, NDUFB7, NDUFB8, NDUFB9, NDUFC1, NDUFC2, NDUFC2-KCTD14, NDUFS1, NDUFS3, NDUFS4, NDUFS5, NDUFS6, NDUFS7, NDUFS8, NDUFV1, NDUFV2, NDUFV3, NEAT1, NECAB3, NECAP1, NECAP2, NECTIN2, NEDD1, NEDD4L, NEDD8,
NEDD8-MDP1, NEDD9, NEIL2, NEIL3, NEK1, NEK10, NEK11, NEK2, NEK4, NEK6, NEK8, NEK9, NELFA, NELFB, NELFCD, NEMF, NEMP1, NEMP2, NENF, NEU1, NEU3, NEURL2, NEURL3, NEURL4, NEUROG2,
NEXMIF, NEXN, NF1, NF2, NFAT5, NFATC2IP, NFATC3, NFATC4, NFE2L1, NFE2L2, NFE2L3, NFIA, NFIC, NFKB1, NFKB2, NFKBIA, NFKBIB, NFKBID, NFKBIE, NFKBIL1, NFKBIZ, NFS1, NFU1, NFX1, NFXL1,
NFYA, NFYB, NFYC, NGDN, NGLY1, NGRN, NHEJ1, NHERF1, NHLRC2, NHLRC3, NHLRC4, NHP2, NIBAN1, NIBAN2, NIBAN3, NICN1, NID1, NIF3L1, NIFK, NIN, NINJ1, NIP7, NIPA1, NIPA2, NIPAL2,
NIPAL3, NIPBL, NIPSNAP1, NIPSNAP2, NIPSNAP3A, NIPSNAP3B, NISCH, NIT1, NIT2, NKAP, NKAPD1, NKAPP1, NKG7, NKIRAS1, NKIRAS2, NKRF, NKTR, NLE1, NLK, NLRC3, NLRC4, NLRP1, NLRX1, NMB, NMD3,
NME1, NME1-NME2, NME2, NME3, NME4, NME6, NME7, NMI, NMNAT1, NMRAL1, NMRK1, NMT1, NMT2, NNT, NOA1, NOAZFP, NOB1, NOC2L, NOC3L, NOC4L, NOCT, NOD1, NOD2, NOL10, NOL11,
NOL12, NOL3, NOL6, NOL7, NOL8, NOL9, NOLC1, NOM1, NOMO1, NOMO2, NOMO3, NONO, NOP10, NOP14, NOP14-AS1, NOP16, NOP2, NOP53, NOP56, NOP58, NOP9, NOPCHAP1, NOSIP, NOTCH1, NOTCH2,
NOTCH2NLA, NOXA1, NPAS4, NPAT, NPC1, NPEPPS, NPFF, NPHP1, NPHP3, NPHP3-ACAD11, NPHP3-AS1, NPHP4, NPIPB3, NPL, NPLOC4, NPM1, NPM3, NPRL2, NPRL3, NPTN, NQO1, NQO2, NR1D1, NR1D2, NR1H2,
NR1H3, NR2C1, NR2C2, NR2C2AP, NR2F6, NR3C1, NR3C2, NR4A2, NR4A3, NR6A1, NRADDP, NRARP, NRAS, NRBF2, NRBP1, NRDC, NRDE2, NRF1, NRIP1, NRP2, NRROS, NRSN2, NRXN2, NRXN3, NSA2,
NSD1, NSD2, NSD3, NSF, NSFL1C, NSL1, NSMAF, NSMCE1, NSMCE2, NSMCE3, NSMCE4A, NSRP1, NSUN2, NSUN3, NSUN4, NSUN5, NSUN5P1, NSUN5P2, NSUN6, NT5C, NT5C2, NT5C3A, NT5DC1, NT5DC2, NT5DC3,
NT5E, NTHL1, NTMT1, NTNG1, NTPCR, NTRK1, NUB1, NUBP1, NUBP2, NUBPL, NUCB1, NUCB2, NUCKS1, NUCLEOLIN, NUDC, NUDCD1, NUDCD2, NUDCD3, NUDT1, NUDT15, NUDT16, NUDT16L1, NUDT17, NUDT18, NUDT19,
NUDT2, NUDT21, NUDT22, NUDT3, NUDT4, NUDT4B, NUDT5, NUDT6, NUDT8, NUDT9, NUF2, NUFIP1, NUFIP2, NUMA1, NUMB, NUMBL, NUP107, NUP133, NUP153, NUP155, NUP160, NUP188, NUP205, NUP210, NUP214,
NUP35, NUP37, NUP42, NUP43, NUP50, NUP54, NUP58, NUP62, NUP85, NUP88, NUP93, NUP98, NUS1, NUSAP1, NUTF2, NUTM2A, NUTM2D, NVL, NXF1, NXT1, NXT2, OARD1, OAS1, OAS2, OASL,
OAT, OAZ1, OAZ2, OAZ3, OBI1, OCEL1, OCIAD1, OCIAD2, OCLN, OCSTAMP, ODAD1, ODAD3, ODAD4, ODAPH, ODC1, ODF2, ODF2L, ODR4, OFD1, OGA, OGDH, OGFOD1, OGFOD2, OGFOD3, OGFR,
OGFRL1, OGG1, OGT, OIP5, OIP5-AS1, OLA1, OLFM2, OLMALINC, OMA1, OPA1, OPA3, OPN3, OPTN, OR2A1, OR2A20P, OR2A42, OR2A9P, OR2AK2, OR2L13, OR2T1, OR2T2, OR2T27, OR2T29, OR2T35, OR2T5,
OR4F16, OR4F21, OR4F29, OR4F3, OR7E91P, ORAI1, ORAI2, ORAI3, ORC1, ORC2, ORC3, ORC4, ORC5, ORC6, ORMDL1, ORMDL2, ORMDL3, OS9, OSBP, OSBPL11, OSBPL2, OSBPL3, OSBPL7, OSBPL8, OSBPL9,
OSCAR, OSCP1, OSER1, OSGEP, OSGEPL1, OSGIN1, OSGIN2, OSM, OSR2, OST4, OSTC, OSTF1, OSTM1, OTOAP1, OTUB1, OTUB2, OTUD3, OTUD4, OTUD5, OTUD6B, OTUD7B, OTULIN, OVCA2, OXA1L, OXCT1,
OXCT2, OXLD1, OXNAD1, OXSM, OXSR1, OXTR, P2RX4, P2RX5, P2RX5-TAX1BP3, P2RX6P, P2RY1, P2RY10, P2RY11, P2RY8, P3H1, P4HA1, P4HB, P4HTM, PA2G4, PAAF1, PABIR1, PABPC1, PABPC1L, PABPC4, PABPN1,
PACC1, PACRGL, PACS1, PACS2, PACSIN2, PADI2, PAF1, PAFAH1B1, PAFAH1B2, PAFAH1B3, PAFAH2, PAG1, PAGR1, PAICS, PAIP1, PAIP2, PAK1, PAK1IP1, PAK2, PAK4, PALB2, PALM2AKAP2, PALS1, PAM, PAM16,
PAN2, PAN3, PAN3-AS1, PANK1, PANK2, PANK3, PANK4, PANX1, PANX3, PAPLN, PAPOLA, PAPOLG, PAPSS1, PAQR3, PAQR4, PAQR7, PAQR8, PARD6A, PARG, PARK7, PARL, PARN, PARP1, PARP10, PARP11,
PARP12, PARP14, PARP15, PARP16, PARP2, PARP3, PARP4, PARP6, PARP8, PARP9, PARPBP, PARS2, PARVG, PASK, PATL1, PATZ1, PAX5, PAXBP1, PAXBP1-AS1, PAXIP1, PBDC1, PBK, PBLD, PBRM1, PBX2,
PBX3, PBX4, PCBD2, PCBP1, PCBP1-AS1, PCBP2, PCCA, PCCB, PCDH1, PCDHA6, PCDHGB7, PCED1A, PCF11, PCGF1, PCGF3, PCGF5, PCGF6, PCID2, PCIF1, PCK2, PCLAF, PCM1, PCMT1, PCMTD1, PCMTD2,
PCNA, PCNA-AS1, PCNP, PCNT, PCNX1, PCNX3, PCNX4, PCOTH, PCSK7, PCYOX1, PCYT1A, PDAP1, PDCD1, PDCD10, PDCD11, PDCD1LG2, PDCD2, PDCD2L, PDCD4, PDCD5, PDCD6, PDCD6IP, PDCD7, PDCL, PDCL3,
PDE12, PDE1B, PDE4A, PDE4DIP, PDE6D, PDE7A, PDE8A, PDF, PDHB, PDHX, PDIA3, PDIA4, PDIA5, PDIA6, PDIK1L, PDK1, PDK2, PDLIM1, PDLIM5, PDLIM7, PDPK1, PDPR, PDRG1, PDS5A, PDS5B,
PDSS1, PDSS2, PDXDC1, PDXDC2P-NPIPB14P, PDXK, PDXP, PDZD7, PDZD8, PDZD9, PDZK1, PEA15, PEAK1, PEAK3, PEBP1, PECR, PEDS1, PEDS1-UBE2V1, PEF1, PEG10, PELI1, PELO, PELP1, PEMT, PEPD, PER1,
PER2, PET100, PET117, PEX1, PEX10, PEX11B, PEX11G, PEX12, PEX13, PEX14, PEX16, PEX19, PEX2, PEX26, PEX3, PEX39, PEX6, PEX7, PFAS, PFDN1, PFDN2, PFDN4, PFDN5, PFKFB4, PFKL,
PFKM, PFKP, PFN1, PFN1P2, PFN4, PGAM1, PGAM2, PGAM4, PGAM5, PGAP1, PGAP2, PGAP3, PGAP6, PGBD2, PGBD4, PGD, PGGHG, PGGT1B, PGK1, PGLS, PGM1, PGM2, PGM3, PGM5, PGM5P2,
PGP, PGPEP1, PGRMC1, PGRMC2, PGS1, PHACTR4, PHAX, PHB1, PHB2, PHC3, PHF1, PHF10, PHF11, PHF12, PHF14, PHF19, PHF20, PHF21A, PHF23, PHF5A, PHF6, PHF7, PHF8, PHIP, PHKA2,
PHKB, PHKG2, PHLDA1, PHLDA2, PHLDA3, PHLPP1, PHOSPHO1, PHOSPHO2, PHOSPHO2-KLHL23, PHPT1, PHRF1, PHTF1, PHTF2, PHYH, PHYKPL, PI4K2A, PI4K2B, PI4KA, PI4KAP2, PI4KB, PIAS1, PIAS2, PIAS3, PIAS4, PIBF1,
PICALM, PIDD1, PIERCE1, PIEZO1, PIEZO2, PIF1, PIGB, PIGC, PIGF, PIGG, PIGH, PIGK, PIGL, PIGM, PIGN, PIGO, PIGP, PIGQ, PIGS, PIGT, PIGU, PIGV, PIGW, PIGX, PIGY,
PIH1D1, PIH1D2, PIK3C3, PIK3CA, PIK3CD, PIK3CD-AS1, PIK3IP1, PIK3R1, PIK3R2, PIK3R3, PIK3R4, PIK3R5, PIK3R6, PIKFYVE, PILRA, PILRB, PIM2, PIM3, PIMREG, PIN1, PINX1, PIP4K2A, PIP4K2B, PIP4K2C, PIP4P1,
PIP4P2, PIP5K1A, PIP5K1B, PISD, PITPNA, PITPNB, PITPNC1, PITPNM1, PITRM1, PJA2, PJVK, PKD1, PKD1P1, PKD2L2, PKIA, PKIB, PKIG, PKM, PKMYT1, PKN2, PKN3, PKNOX1, PLA1A, PLA2G10, PLA2G15,
PLA2G4C, PLA2G6, PLAA, PLAC8, PLAG1, PLAGL1, PLAGL2, PLBD2, PLCB1, PLCB2, PLCG1, PLCG2, PLCL2, PLCXD1, PLCXD2, PLD1, PLD3, PLD4, PLD6, PLEC, PLEK, PLEKHA1, PLEKHA2, PLEKHA3, PLEKHA8,
PLEKHA8P1, PLEKHB2, PLEKHF2, PLEKHG1, PLEKHG2, PLEKHH3, PLEKHJ1, PLEKHM1P1, PLEKHM3, PLEKHO1, PLEKHO2, PLGRKT, PLIN2, PLIN3, PLK1, PLK2, PLK3, PLK4, PLOD1, PLOD3, PLPBP, PLPP1, PLPP5, PLPP6, PLPPR2,
PLRG1, PLSCR1, PLXDC1, PLXNB2, PLXNC1, PM20D2, PMAIP1, PMEL, PMF1, PMF1-BGLAP, PMFBP1, PML, PMM1, PMM2, PMPCA, PMPCB, PMS1, PMS2, PMS2P1, PMS2P2, PMS2P3, PMS2P4, PMS2P5, PMVK, PNISR,
PNKD, PNKP, PNMA1, PNN, PNO1, PNP, PNPLA1, PNPLA2, PNPLA3, PNPLA4, PNPLA6, PNPLA7, PNPLA8, PNPO, PNPT1, PNRC1, PNRC2, POC1A, POC1B, POC1B-GALNT4, POC5, PODNL1, POFUT1, POFUT2, POFUT3,
POFUT4, POGK, POGLUT1, POGLUT2, POGLUT3, POGZ, POLA1, POLA2, POLB, POLD1, POLD3, POLD4, POLDIP2, POLDIP3, POLE, POLE2, POLE3, POLE4, POLG, POLG2, POLH, POLI, POLK, POLL, POLM,
POLQ, POLR1A, POLR1B, POLR1C, POLR1D, POLR1E, POLR1F, POLR1G, POLR1H, POLR2A, POLR2B, POLR2C, POLR2D, POLR2E, POLR2G, POLR2H, POLR2I, POLR2J, POLR2J2, POLR2J3, POLR2J4, POLR2K, POLR2L, POLR2M, POLR3A,
POLR3B, POLR3C, POLR3D, POLR3E, POLR3F, POLR3G, POLR3GL, POLR3K, POLRMT, POM121, POM121C, POM121L10P, POM121L1P, POM121L4P, POM121L8P, POM121L9P, POMK, POMP, POMT1, POMT2, POMZP3, POP1, POP4, POP5, POP7,
POR, PORCN, POT1, POTEG, POTEM, POU2AF1, POU2F1, POU2F3, POU5F1B, POU5F1P3, POU5F1P4, POU6F1, PPA1, PPA2, PPAN, PPAN-P2RY11, PPARD, PPARGC1B, PPAT, PPCDC, PPCS, PPDPF, PPFIA3, PPFIBP1, PPFIBP2,
PPHLN1, PPIA, PPIAL4A, PPIAL4C, PPIAL4D, PPIAL4E, PPIAL4F, PPIAL4G, PPIB, PPID, PPIE, PPIEL, PPIF, PPIG, PPIH, PPIL1, PPIL2, PPIL3, PPIL4, PPIP5K1, PPM1B, PPM1D, PPM1G, PPM1K, PPM1M,
PPME1, PPOX, PPP1CA, PPP1CB, PPP1CC, PPP1R12A, PPP1R12B, PPP1R12C, PPP1R13B, PPP1R13L, PPP1R14B, PPP1R15A, PPP1R15B, PPP1R16B, PPP1R17, PPP1R2, PPP1R21, PPP1R27, PPP1R35, PPP1R37, PPP1R3B, PPP1R3D, PPP1R3E, PPP1R3F, PPP1R7,
PPP1R8, PPP1R9B, PPP2CA, PPP2R1A, PPP2R2A, PPP2R3B, PPP2R3C, PPP2R5A, PPP2R5B, PPP2R5D, PPP2R5E, PPP3CB, PPP3CC, PPP3R1, PPP4C, PPP4R1L, PPP4R2, PPP4R3A, PPP4R3B, PPP5C, PPP6C, PPP6R1, PPP6R3, PPRC1, PPT1,
PPTC7, PPWD1, PQBP1, PRADC1, PRAF2, PRAME, PRAMEF11, PRAMEF15, PRAMEF4, PRAMEF5, PRAMEF6, PRAMEF9, PRC1, PRCC, PRCP, PRDM1, PRDM10, PRDM10-DT, PRDM2, PRDM4, PRDM8, PRDX1, PRDX2, PRDX3, PRDX4,
PRDX5, PRDX6, PREB, PRELID1, PRELID3A, PRELID3B, PREP, PREPL, PREX1, PRH1-PRR4, PRICKLE2, PRICKLE4, PRIM1, PRIM2, PRIMPOL, PRKAB1, PRKAB2, PRKACA, PRKACB, PRKAG1, PRKAR1A, PRKAR1B, PRKCB, PRKCD, PRKCE,
PRKCH, PRKCI, PRKCSH, PRKD2, PRKDC, PRKRA, PRKRIP1, PRKX, PRLR, PRMT1, PRMT2, PRMT2IP, PRMT3, PRMT5, PRMT6, PRMT7, PRMT9, PRND, PRORP, PRORSD1P, PROSER1, PROSER3, PRP4K, PRPF18, PRPF19,
PRPF3, PRPF31, PRPF38A, PRPF38B, PRPF39, PRPF4, PRPF40A, PRPF40B, PRPF6, PRPF8, PRPS1, PRPSAP1, PRR11, PRR12, PRR13, PRR14, PRR14L, PRR18, PRR19, PRR20A, PRR20B, PRR20C, PRR20D, PRR20E, PRR21,
PRR29, PRR7, PRRC1, PRRC2C, PRRG2, PRRT2, PRRT3, PRSS27, PRUNE1, PRXL2A, PRXL2B, PSAP, PSAT1, PSCA, PSD, PSD4, PSEN1, PSENEN, PSG10P, PSG2, PSG3, PSG5, PSG7, PSG8, PSG9,
PSIP1, PSKH1, PSMA2, PSMA3, PSMA3-AS1, PSMA4, PSMA5, PSMA6, PSMA7, PSMA8, PSMB1, PSMB10, PSMB2, PSMB3, PSMB4, PSMB5, PSMB6, PSMB7, PSMB8, PSMC1, PSMC2, PSMC3, PSMC3IP, PSMC4, PSMC5,
PSMC6, PSMD1, PSMD10, PSMD11, PSMD12, PSMD13, PSMD14, PSMD2, PSMD3, PSMD4, PSMD5, PSMD6, PSMD7, PSMD8, PSMD9, PSME1, PSME2, PSME3, PSME3IP1, PSME4, PSMF1, PSMG1, PSMG3, PSMG4, PSORS1C2,
PSPC1, PSPH, PSRC1, PSTK, PTAR1, PTBP1, PTBP3, PTCD1, PTCD2, PTCD3, PTDSS1, PTDSS2, PTEN, PTER, PTGES2, PTGES3, PTGR1, PTGR2, PTGR3, PTK2, PTK2B, PTK6, PTMA, PTMS, PTOV1,
PTP4A1, PTP4A2, PTPA, PTPMT1, PTPN1, PTPN11, PTPN12, PTPN13, PTPN2, PTPN22, PTPN23, PTPN4, PTPN6, PTPN7, PTPN9, PTPRCAP, PTPRF, PTPRG, PTPRH, PTPRJ, PTPRT, PTRH2, PTRHD1, PTS, PTTG1,
PUDP, PUF60, PUM1, PUM3, PURA, PURB, PURG, PUS1, PUS10, PUS3, PUS7, PUS7L, PUSL1, PVRIG, PVT1, PWP1, PWP2, PWWP2A, PXK, PXMP2, PXMP4, PXT1, PXYLP1, PYCARD, PYCR2,
PYCR3, PYDC1, PYGB, PYGM, PYGO2, PYM1, PYROXD1, PYROXD2, QARS, QKI, QNG1, QPCTL, QPRT, QRICH1, QRSL1, QSER1, QSOX1, QSOX2, QTGAL, QTMAN, QTRT1, QTRT2, R3HCC1, R3HCC1L, R3HDM1,
R3HDM4, RAB10, RAB11A, RAB11B, RAB11FIP1, RAB11FIP2, RAB12, RAB13, RAB14, RAB18, RAB1A, RAB1B, RAB21, RAB22A, RAB24, RAB26, RAB27A, RAB29, RAB2A, RAB2B, RAB30, RAB33B, RAB34, RAB35, RAB38,
RAB39B, RAB3A, RAB3GAP1, RAB3GAP2, RAB40C, RAB43, RAB4B, RAB4B-EGLN2, RAB5A, RAB5B, RAB5C, RAB5IF, RAB6A, RAB7A, RAB8A, RAB8B, RABEP1, RABEP2, RABEPK, RABGAP1, RABGAP1L, RABGEF1, RABGGTA, RABGGTB, RABIF,
RABL2A, RABL2B, RABL3, RABL6, RAC1, RAC2, RAC3, RACGAP1, RACK1, RAD1, RAD17, RAD18, RAD21, RAD21-AS1, RAD23A, RAD23B, RAD50, RAD51, RAD51AP1, RAD51B, RAD51C, RAD51D, RAD51L3-RFFL, RAD52, RAD54L,
RAD9A, RAD9B, RAE1, RAET1K, RAF1, RAI1, RALA, RALBP1, RALGAPA1, RALGAPB, RALGDS, RALGPS1, RALY, RAMAC, RAN, RANBP1, RANBP10, RANBP2, RANBP3, RANBP6, RANBP9, RANGAP1, RANGRF, RAP1B, RAP1GDS1,
RAP2A, RAP2B, RAP2C, RAPGEF6, RAPH1, RARA, RARS1, RARS2, RASA1, RASA2, RASA3, RASA4, RASA4CP, RASAL2, RASAL3, RASD1, RASGEF1B, RASGRF1, RASGRP1, RASSF1, RASSF2, RASSF3, RASSF5, RASSF6, RAVER1,
RB1, RB1CC1, RBAK, RBAK-RBAKDN, RBBP4, RBBP5, RBBP6, RBBP7, RBBP8, RBBP9, RBCK1, RBFA, RBIS, RBKS, RBL1, RBL2, RBM10, RBM12, RBM12B, RBM12B-AS1, RBM14, RBM14-RBM4, RBM15, RBM15B, RBM17,
RBM18, RBM19, RBM22, RBM23, RBM25, RBM26, RBM26-AS1, RBM27, RBM28, RBM3, RBM33, RBM34, RBM38, RBM39, RBM4, RBM42, RBM43, RBM45, RBM47, RBM48, RBM4B, RBM5, RBM6, RBM7, RBM8A,
RBMX, RBMXL1, RBP5, RBPJ, RBSN, RBX1, RC3H2, RCBTB2, RCC1, RCC1L, RCC2, RCCD1, RCE1, RCHY1, RCL1, RCN1, RCN2, RCOR1, RCOR3, RCSD1, RDH10, RDH11, RDH14, RDM1, RDX,
REC8, RECQL, RECQL4, RECQL5, REEP3, REEP4, REEP5, REL, RELA, RELB, RELCH, RELL1, RELT, REM2, REPIN1, REPS1, RER1, RERE, RERG, RESF1, RETREG2, RETREG3, RETSAT, REV1, REV3L,
REX1BD, REXO1, REXO1L1P, REXO1L2P, REXO4, RFC1, RFC2, RFC3, RFC4, RFC5, RFESD, RFFL, RFK, RFT1, RFTN1, RFWD3, RFX1, RFX2, RFX3, RFX5, RFX7, RFXANK, RFXAP, RGL1, RGL2,
RGPD2, RGPD5, RGPD6, RGPD8, RGS1, RGS10, RGS14, RGS16, RGS2, RGS5, RGS9, RGS9BP, RHBDD1, RHBDD2, RHBDD3, RHBDL1, RHEB, RHEBL1, RHEX, RHNO1, RHOA, RHOB, RHOBTB3, RHOC, RHOF,
RHOG, RHOH, RHOQ, RHOT1, RHOT2, RHOU, RHOV, RIBC1, RIC1, RIC3, RIC8A, RIC8B, RICTOR, RIDA, RIF1, RIGI, RILP, RILPL2, RIMBP3, RIMBP3B, RIMBP3C, RIMOC1, RIN1, RIN3, RING1,
RINL, RINT1, RIOK1, RIOK2, RIOK3, RIOX1, RIOX2, RIPK2, RIPOR2, RIT1, RITA1, RLF, RLIG1, RLIM, RLN1, RLN2, RMC1, RMDN1, RMDN3, RMI1, RMI2, RMND1, RMND5A, RMND5B, RMP64,
RMRP, RNASE4, RNASEH1, RNASEH2A, RNASEH2B, RNASEH2C, RNASEK, RNASEK-C17orf49, RNASET2, RND1, RND2, RNF10, RNF103, RNF103-CHMP3, RNF11, RNF111, RNF113A, RNF114, RNF115, RNF121, RNF122, RNF123, RNF125, RNF126, RNF13,
RNF135, RNF138, RNF138P1, RNF139, RNF141, RNF145, RNF146, RNF149, RNF150, RNF151, RNF166, RNF167, RNF168, RNF169, RNF170, RNF181, RNF185, RNF187, RNF19A, RNF19B, RNF2, RNF207, RNF213, RNF214, RNF216,
RNF216P1, RNF220, RNF224, RNF24, RNF26, RNF31, RNF32, RNF32-DT, RNF34, RNF38, RNF4, RNF40, RNF41, RNF43, RNF44, RNF5P1, RNF6, RNF7, RNF8, RNFT1, RNFT2, RNGTT, RNH1, RNLS, RNMT,
RNPC3, RNPEP, RNPS1, RNU11, RNU12, RNU4ATAC, RNU5D-1, RNU5E-1, RNU6ATAC, RO60, ROCK1, ROMO1, RP9, RPA1, RPA2, RPA3, RPAIN, RPAP1, RPAP2, RPAP3, RPE, RPF1, RPF2, RPGR, RPGRIP1L,
RPIA, RPL10, RPL10A, RPL11, RPL12, RPL13, RPL13A, RPL13AP20, RPL13AP5, RPL14, RPL15, RPL17, RPL17-C18orf32, RPL18, RPL18A, RPL19, RPL21, RPL21P28, RPL22, RPL22L1, RPL23, RPL23A, RPL23AP53, RPL23AP7, RPL23AP82,
RPL24, RPL26, RPL26L1, RPL27, RPL27A, RPL28, RPL29, RPL3, RPL30, RPL31, RPL32, RPL32P3, RPL34, RPL35, RPL35A, RPL36, RPL36A, RPL36A-HNRNPH2, RPL36AL, RPL37, RPL37A, RPL38, RPL39, RPL39L, RPL4,
RPL41, RPL5, RPL6, RPL7, RPL7A, RPL7L1, RPL8, RPL9, RPLP0, RPLP1, RPLP2, RPN1, RPN2, RPP14, RPP25L, RPP30, RPP38, RPP38-DT, RPP40, RPPH1, RPRD1A, RPRD1B, RPRD2, RPS10, RPS10-NUDT3,
RPS11, RPS12, RPS13, RPS14, RPS15, RPS15A, RPS16, RPS17, RPS19, RPS19BP1, RPS2, RPS20, RPS21, RPS23, RPS24, RPS25, RPS26, RPS27, RPS27A, RPS27L, RPS28, RPS29, RPS2P32, RPS3, RPS3A,
RPS4X, RPS4Y1, RPS5, RPS6, RPS6KA3, RPS6KA4, RPS6KA5, RPS6KB1, RPS6KB2, RPS6KC1, RPS7, RPS8, RPS9, RPSA, RPTOR, RPUSD1, RPUSD2, RPUSD4, RRAGA, RRAGC, RRAGD, RRAS, RRBP1, RREB1, RRM1,
RRM2, RRM2B, RRN3, RRN3P1, RRN3P2, RRN3P3, RRP1, RRP12, RRP15, RRP1B, RRP36, RRP7A, RRP7BP, RRP8, RRP9, RRS1, RSAD1, RSBN1, RSBN1L, RSF1, RSL1D1, RSL24D1, RSPH1, RSPH10B, RSPH10B2,
RSPH14, RSPH3, RSPH6A, RSPRY1, RSRC1, RSRC2, RSRP1, RSU1, RTCA, RTCB, RTEL1, RTEL1-TNFRSF6B, RTF1, RTF2, RTL10, RTL6, RTL8A, RTN3, RTN4, RTN4IP1, RTP4, RTRAF, RTTN, RUBCN, RUBCNL,
RUFY1, RUFY2, RUFY4, RUMY1, RUMY2, RUMY4, RUNDC1, RUNX1, RUNX1-IT1, RUNX3, RUSC1, RUSC1-AS1, RUSF1, RUVBL1, RUVBL2, RWDD1, RWDD2A, RWDD2B, RWDD3, RWDD4, RXFP4, RXYLT1, S100A13, S100A6, S100PBP,
S1PR1, S1PR2, S1PR4, SAA1, SAA2, SAA2-SAA4, SAAL1, SAC3D1, SACK1D, SACK1E, SACM1L, SAE1, SAFB, SAFB2, SAMD1, SAMD10, SAMD12, SAMD12-AS1, SAMD4A, SAMD4B, SAMD8, SAMHD1, SAMM50, SAMSN1, SAP18,
SAP25, SAP30, SAP30BP, SAP30L, SAPCD2, SAR1A, SAR1B, SARAF, SARNP, SARS1, SARS2, SART1, SART3, SASH3, SASS6, SAT1, SAV1, SAXO2, SAXO6, SAYSD1, SBDS, SBDSP1, SBNO2, SC5D, SCAF1,
SCAF11, SCAF4, SCAF8, SCAI, SCAMP1, SCAMP2, SCAMP3, SCAMP4, SCAND1, SCAND2P, SCAP, SCARB1, SCARB2, SCARF1, SCARNA13, SCARNA16, SCARNA17, SCARNA2, SCCPDH, SCD, SCFD1, SCFD2, SCIMP, SCLT1, SCLY,
SCNM1, SCNN1G, SCO1, SCO2, SCRIB, SCRN1, SCRN2, SCRN3, SCT, SCYL2, SCYL3, SDAD1, SDC4, SDCBP, SDCCAG8, SDE2, SDF2, SDF2L1, SDF4, SDHA, SDHAF1, SDHAF2, SDHAF3, SDHAF4, SDHAP1,
SDHAP2, SDHAP3, SDHB, SDHC, SDHD, SDR39U1, SDSL, SEC11A, SEC11C, SEC13, SEC14L1, SEC16A, SEC22A, SEC22B, SEC22C, SEC23A, SEC23B, SEC23IP, SEC24A, SEC24B, SEC24B-AS1, SEC24C, SEC24D, SEC31A, SEC61A1,
SEC61A2, SEC61B, SEC61G, SEC62, SEC63, SECISBP2, SECISBP2L, SEH1L, SEL1L, SELENOF, SELENOH, SELENOI, SELENOK, SELENOO, SELENOT, SELENOW, SELL, SELPLG, SEMA4A, SEMA5A, SEMA6A, SEMA7A, SENP1, SENP2, SENP3,
SENP3-EIF4A1, SENP5, SENP6, SENP7, SEPHS1, SEPHS2, SEPSECS, SEPTIN1, SEPTIN11, SEPTIN2, SEPTIN6, SEPTIN7, SEPTIN7P2, SEPTIN7P9, SERAC1, SERBP1, SERF1A, SERF1B, SERF2, SERF2-C15ORF63, SERGEF, SERHL2, SERINC1, SERINC3, SERINC4,
SERINC5, SERP1, SERPINB8, SERPINB9, SERPINF2, SERPINH1, SERPINI1, SERTAD1, SERTAD2, SERTAD3, SESN1, SESN2, SESN3, SET, SETBP1, SETD1A, SETD1B, SETD2, SETD3, SETD4, SETD5, SETD6, SETD9, SETDB1, SETDB2,
SETMAR, SETX, SF1, SF3A1, SF3A2, SF3A3, SF3B1, SF3B2, SF3B3, SF3B4, SF3B5, SF3B6, SFI1, SFN, SFPQ, SFR1, SFSWAP, SFT2D1, SFT2D2, SFT2D3, SFTPB, SFXN1, SFXN2, SFXN3, SFXN4,
SFXN5, SGCE, SGF29, SGMS1, SGO1, SGO2, SGPL1, SGPP1, SGPP2, SGSH, SGSM2, SGSM3, SGTA, SH2B1, SH2B3, SH2D2A, SH2D3A, SH2D3C, SH2D4B, SH3BGR, SH3BGRL, SH3BGRL3, SH3BP5L, SH3GL1, SH3GL3,
SH3GLB1, SH3RF1, SH3TC1, SH3YL1, SHARPIN, SHB, SHBG, SHC1, SHCBP1, SHF, SHFL, SHKBP1, SHLD1, SHLD2, SHLD2P3, SHMT2, SHOC2, SHPK, SHPRH, SHQ1, SHROOM1, SIAH1, SIAH2, SIDT1, SIDT2,
SIGLEC10, SIGLEC17P, SIGLEC6, SIGMAR1, SIK1, SIK2, SIK3, SIKE1, SIL1, SIMC1, SIN3A, SINHCAF, SIPA1, SIRAL1, SIRAL2, SIRPB1, SIRT1, SIRT2, SIRT3, SIRT4, SIRT5, SIRT6, SIRT7, SIT1, SIVA1,
SIX5, SKA1, SKA2, SKA3, SKAP2, SKI, SKIC3, SKIC8, SKIL, SKP1, SKP2, SLAIN1, SLAIN2, SLAMF1, SLAMF6, SLAMF7, SLBP, SLC10A2, SLC10A3, SLC10A7, SLC11A1, SLC11A2, SLC12A2, SLC12A4, SLC12A6,
SLC12A9, SLC15A3, SLC15A4, SLC16A1, SLC16A10, SLC16A13, SLC16A14, SLC16A3, SLC16A6, SLC17A5, SLC17A9, SLC18B1, SLC19A2, SLC1A1, SLC1A4, SLC1A5, SLC20A1, SLC20A2, SLC22A23, SLC25A10, SLC25A11, SLC25A12, SLC25A13, SLC25A14, SLC25A15,
SLC25A16, SLC25A17, SLC25A19, SLC25A22, SLC25A23, SLC25A25, SLC25A28, SLC25A3, SLC25A32, SLC25A33, SLC25A35, SLC25A36, SLC25A37, SLC25A38, SLC25A39, SLC25A4, SLC25A40, SLC25A42, SLC25A44, SLC25A45, SLC25A46, SLC25A5, SLC25A5-AS1, SLC25A51, SLC25A53,
SLC25A6, SLC26A11, SLC26A2, SLC26A4, SLC26A6, SLC27A4, SLC27A5, SLC29A1, SLC2A1, SLC2A11, SLC2A3, SLC2A5, SLC2A8, SLC30A1, SLC30A5, SLC30A6, SLC30A7, SLC30A9, SLC31A1, SLC33A1, SLC33A2, SLC35A1, SLC35A2, SLC35A3, SLC35A4
